Relations of Homo sapiens TLR7 in curated interaction databases, through Pathway Commons

TLR7 interacts with A2ML1 (BioGRID) [PMID 33961781]; AARSD1 (IntAct) [PMID 25036637]; ALOXE3 (BioGRID) [PMID 33961781]; DNAJB9 (BioGRID) [PMID 33961781]; EPDR1 (BioGRID) [PMID 33961781]; GRAMD1A (BioGRID) [PMID 21988832]; HAL (BioGRID) [PMID 33961781]; MLF1 (IntAct) [PMID 25036637]; MLF2 (IntAct) [PMID 25036637]; MYD88 (BioGRID/HPRD) [PMID 16482509, 21988832]; PSMD2 (IntAct) [PMID 25036637]; PTGES3L-AARSD1 (IntAct) [PMID 25036637]; RNF115 (BioGRID) [PMID 35343654]; SDR9C7 (BioGRID) [PMID 33961781]; SIGLEC5 (IntAct) [PMID 25187624]; SIGLEC9 (IntAct) [PMID 25187624]; TLR8 (IntAct) [PMID 17040905].